Organism: Homo sapiens
Source: Gene Ontology annotations
Aspect: biological process
Evidence codes: IDA direct assay; IEA electronic annotation; IMP mutant phenotype; ISS sequence or structural similarity

Genes annotated directly (9):
- CCL2 (C-C motif chemokine ligand 2): involved in, IDA PMID:12753088
- DLL1 (delta like canonical Notch ligand 1): involved in, ISS; IEA
- PRKCA (protein kinase C alpha): involved in, IMP PMID:9927633
- PRKCD (protein kinase C delta): involved in, IMP PMID:15774464
- PRKCH (protein kinase C eta): involved in, IMP PMID:11772428
- PRKCI (protein kinase C iota): involved in, IMP PMID:21419810
- RAD21 (RAD21 cohesin complex component): involved in, IEA
- TRAF2 (TNF receptor associated factor 2): involved in, IEA
- TREM2 (triggering receptor expressed on myeloid cells 2): involved in, ISS (part of cellular response to lipopolysaccharide; occurs in microglial cell); IEA

Further genes annotated to more specific terms (1):
- GAS6 (growth arrest specific 6)

GO term: negative regulation of glial cell apoptotic process
Any process that stops, prevents, or reduces the frequency, rate, or extent of glial cell apoptotic process.
Identifier: GO:0034351
Synonyms: down regulation of glial cell apoptosis; down-regulation of glial cell apoptosis; downregulation of glial cell apoptosis
Parent terms: is a regulation of glial cell apoptotic process; is a negative regulation of apoptotic process
Regulates: negatively regulates glial cell apoptotic process
Child terms with annotated genes: negative regulation of oligodendrocyte apoptotic process (1)
